Organism: Mus musculus
Source: miEAA, GO Annotations indirect mature

microRNAs (2):
mmu-miR-425-5p, mmu-miR-136-5p

microRNA set: extraction of mislocalized protein from mitochondrial outer membrane (GO:0140570)
